Organism: Caenorhabditis elegans
Source: Alliance of Genome Resources disease annotations
Evidence codes: IEA electronic annotation

Associated genes (2):
- srp-7 (Serpin domain-containing protein): implicated via orthology, IEA based on SERPINB7 (Hsa)
- srp-8 (Serpin domain-containing protein): implicated via orthology, IEA based on SERPINB7 (Hsa)

Disease: Nagashima-type palmoplantar keratosis
A nonepidermolytic palmoplantar keratoderma characterized by mild, well-demarcated, diffuse erythematous hyperkeratosis that is nonprogressive after the second decade of life which extends onto the dorsal surfaces of the palms and feet and the Achilles tendon area, with a high frequency of hyperhidrosis on the palms and soles and without flexion contractures or constricting bands that has material basis in homozygous or compound heterozygous mutation in the SERPINB7 gene on chromosome 18q21.33.
Identifier: DOID:0070555
Synonyms: NPPK; palmoplantar keratoderma Nagashima type; PPKN; SERPINB7-RELATED CONDITION; SERPINB7-RELATED DISORDERS
Parent terms: is a nonepidermolytic palmoplantar keratoderma; is a autosomal recessive disease; is a Diffuse Palmoplantar Keratoderma
